Organism: Mus musculus
Source: MSigDB 2026.2.Mm, tumour phenotype ontology

Members (6):
- Cdkn2c (cyclin dependent kinase inhibitor 2C)
- Dkc1 (dyskeratosis congenita 1, dyskerin)
- Nf2 (neurofibromin 2)
- Sptbn1 (spectrin beta, non-erythrocytic 1)
- Tsc1 (TSC complex subunit 1)
- Tsc2 (TSC complex subunit 2)

Gene set: MPT_INCREASED_RENAL_CARCINOMA_INCIDENCE
greater than the expected number of malignant neoplasms arising from kidney epithelial tissue, occurring in a specific population in a given time period
Exact source: MP:0010384
